Organism: Homo sapiens
Source: Probes & Drugs

Targets (7):
- ALDH1A1 (aldehyde dehydrogenase 1 family member A1): biochemical pActivity 5.15
- ATM (ATM serine/threonine kinase): biochemical pActivity 4.65
- HSP90AA1 (heat shock protein 90 alpha family class A member 1): biochemical pActivity 5.09
- HTT (huntingtin): biochemical pActivity 4.5
- MAPK1 (mitogen-activated protein kinase 1): biochemical pActivity 5.1
- MAPT (microtubule associated protein tau): biochemical pActivity 5.18
- PF3D7_1443900: biochemical pActivity 5.25

Compound: PD231022
